RBBP5 (RB binding protein 5, histone lysine methyltransferase complex subunit) (part 7 of 7)
Homo sapiens, GTRD 20.06

Method: at least one ChIP-seq meta-cluster of the factor in the promoter, -1000 to +100 bp from the transcription start site

Bound genes, continued:
MCOLN3, ENSG00000234177, STIM2, ZFYVE9, MIEN1, DTHD1, AC080078.2, G2E3, MIR31HG, MAMSTR, BRD3OS, LURAP1L, ENSG00000229388, NFKBID, ADAMTSL2, TIAM1, RRAGA, FABP6, ENSG00000270607, ENSG00000270775, MRPL37, CCDC9, AC084082.1, SNURF, RCOR1,
RN7SL555P, LINC02608, RN7SL356P, CDKN1C, VANGL2, VCF2, GPR199P, NR0B1, ENSG00000266202, SPSB3, JADE1, ENSG00000216721, GLRA1, TRIQK, U7, MIR6830, ENSG00000227946, METTL22, MSANTD1, ZNF566-AS1, ENSG00000270977, ENSG00000223723, WRAP53, L3MBTL4, LINC03235,
RTEL1-TNFRSF6B, GRM3, RCSD1, NT5DC3, SHKBP1, SLC12A6, EFL1, PSRC1, AP003068.1, LIN9, AC004917.1, KLHL42, LRRC14, RBM15, ZNF16, RN7SL713P, CD82, ASCC2, SPNS1, ACTN2, BRD9, ENSG00000269139, ENSG00000230555, ITM2C, ENSG00000277427,
ZNF337-AS1, ITGB3, AK4, ST8SIA2, KCNE3, SCUBE2, RPL7, ENSG00000270332, NAA30, CDK20, ENSG00000263884, ZNF177, RGS10, LINC00954, FMC1-LUC7L2, RHOG, LINC01285, ATP5PO, HOXC-AS2, CHST8, FANCM, ENSG00000254553, CDCA8, AMZ2, KIF22,
MIR618, TNC, STON1-GTF2A1L, SH2D4A, DCAF4, ENSG00000227014, COA6-AS1, ENSG00000229858, JMJD1C, LINC01726, NCK2, CA13, ESAM, ENSG00000257379, SURF2, SLC39A11, MIDEAS, OPRM1, SEC62, SOX12, NOS1, LMBR1L, SSRP1, SLC25A12, MAN1B1,
LRRC47, EPB41L1, SCAF11, HMGB1, TLCD3A, RALGAPA2, WDR13, SLC60A2-DT, CPNE7, HAUS8, MRPL46, ENSG00000235060, DGKI, QRICH1, AC090360.1, PITX1, SDHAP4, GLIS1, FAAP100, C19orf53, HIC2, DHCR7, ALMS1, CNP, MLLT1,
EIF4G2, LRRC8A, MYL5, APBA3, ZNF593OS, ENSG00000268364, AC007250.1, ENSG00000251508, ENSG00000237854, MAPK8, ENSG00000234761, PRDM10-DT, DPCD, SYNCRIP, ZNF609, ENSG00000231304, NR2E1, JPH3, AL451137.2, IL12B, MARVELD1, ZBED1, ENSG00000272679, TMEM205, KRT18,
SH3BP5L, CABLES2, RPP25L, SRGAP2B, LINC01011, CKLF, NIT1, FGL1, CHCHD7, GDPGP1, SKIC3, PGAP6, ADGRE2, SMU1, ENSG00000267518, SNX22, ZNF185, FBXO24, RASA2, ERLEC1, PRKG2, AL031056.2, VDR, ENSG00000196096, MPHOSPH8,
ENSG00000231397, PRELID1, MAZ, FAM131A, PSTPIP2, GRK5, NCOA1, EID3, ENSG00000233189, PABIR1, ZNF25-DT, EIF4B, OXR1, ENSG00000261420, SPIN1, GNG5, GSK3B-DT, UNC13D, AC023302.1, ZNF418, RN7SL580P, EDARADD, ATP6V0A4, YWHAH-AS1, WDR19,
SLC2A6, UBAP2L, ENSG00000260455, KCNIP2, MAX, CARD14, CNPY3, COL25A1-DT, ARID4A, TRIM37, MIR132, NBEA, AL050403.2, DZIP1, ASAP2, PRKCA, NDOR1, ENSG00000227110, MIR1470, MT1X, ENSG00000262294, METTL25, CPEB2, ENSG00000274798, TMEM117,
TUFM, JMJD4, RHOT2, UBQLN4, CUEDC2, MFF, SNHG28, MTG1, LINC01535, MIR191, LOC101927413, UBE2B, GRB10, BRD8, LINC00898, ZCCHC2, SYT17, NAB2, TFDP2, KLK4, ORC2, DCXR, CTDP1, GTPBP1, PRDX4,
RAB31, CTF2P, LNC-LBCS, SYT2, RRP15, MAPK1IP1L, APOBEC3C, TMEM91, AC005562.1, LMNB2, SEMA5A, ARID5A, FAM222B, TRAK2, ZNF202, NSMCE1-DT, TEX264, CELF6, SLC49A4, ENSG00000283535, USP44, MED30, AC108693.2, CSRNP1, MEX3C,
LINC01562, LINC00863, DNLZ, PGC, IZUMO4, ZNF680, ENSG00000259953, TLK1, CADPS, C9orf40, SPATA20, C19orf81, AP003119.1, MARCKS, LZTR1, ZNF8-ERVK3-1, ZNF600, LRRC34, CACNB1, TARS2, ARHGAP15, ATP6V0A1, TMED5, SCD5, LRP2,
MAP3K9-DT, ENOPH1, SULT6B1, GINS2, SLC2A4RG, ENSG00000259348, LILRA1, MRPS18C, RNA5SP247, TLNRD1, AL392083.1, ERO1B, ARID5B, ENSG00000280734, CRK, ENSG00000255121, UBXN10-AS1, AP001267.2, MIR4729, SLC25A6P3, PTEN, SERTM1, GTF3C4, TUBB4B, KIF27,
GEMIN6, TATDN1, ATP5IF1, AK6, IGKC, IFI35, LIPT2-AS1, ANAPC10, SMAGP, EIF1AX, PDLIM3, ZNF2, EPN1, ENSG00000223478, PRDM2, PEX6, CDC42EP3, PSMD5, GUSBP11, COPS7A, ENSG00000279879, IQANK1, ENSG00000230690, ZNF682, AC090617.1,
RAD9B, TAF1A-AS1, CDIPT, RALBP1, VDAC2, ADAMTS20, GNAL, FBXO5, ENSG00000258384, LOC124902769, MEAK7, ENSG00000255966, PRXL2B, E2F8, CNTN4, CHD7, ENSG00000261559, LUC7L2, HTR5BP, NIPSNAP1, SOCS6, HPF1, SKIL, CUL2, FBXO27,
CAMTA2, KCTD19, B3GALNT2, RHBDF1, RNU6-884P, IPPK, HCFC1R1, GDF5, GGT7, SLC2A1-DT, PKNOX1, UPF1, ENSG00000259712, ENSG00000176124, TACR2, KLF6, ATP2B1-AS1, DVL2, TCF12, CRYBG2, C17orf67, POLA2, ZC4H2, ENSG00000255326, UNC13A,
NUAK2, ENSG00000279641, COIL, MGAT5, ENSG00000225811, RPS6KC1, MTHFD1, ENSG00000262302, AAMP, NFKBIA, ENSG00000229204, RSU1, AC008443.4, ENSG00000253688, ZFPM2, DSC2, DAPK3, MAP9, ENSG00000250264, PRSS51, ANKRD42, CCM2L, MSTO1, ENSG00000224579, CLIP1,
GTF3C1, NET1, NBPF12, PNMA8C, STRBP, MIR4665, ZNF44, TJP2, FILIP1L, COPS4, MIR548AL, TMEFF1, FAM218A, MMUT, RRP1, NRIP3-DT, NNAT, HFE, HEXIM2, MCOLN2, ZNF875, RFNG, MIR4710, PRR13, ZNF266,
USP33, LRFN4, AC121338.2, C1orf74, THOC7, HTR7, ENSG00000259215, ENSG00000226420, HSPA1L, ERN2, RPS5, SOX2, ENSG00000273189, WASHC2A, RPL37A, SEMA4C, BRIX1, VPS9D1, MARCHF10, ARL6IP6, AC010504.1, CIT, TNFSF13, CEP44, LSM1,
MIR449C, RABEPK, CRACDL, MAP7-AS1, ZNF138, AP2A1, ZNF385D, ENSG00000269307, PAQR3, AL162386.2, FKBP10, RORA, CRISP2, KCNB1, AL138995.1, DIAPH3, CRCP, AC104461.1, ATP5MGP3, KIAA1217, ZNF541, ADAM9, CDC7, ZDHHC4, LINC01169,
PHACTR2, YIPF5, CAPN15, SDR39U1, ERG28, EGOT, RAD50, ELOVL6, NALT1, FA2H, SLC75A1, ODR4, NEFH, DHRS9, ADCY6-DT, DGKK, CDC42, ENSG00000280161, KLRG2, CCDC74A, CSPG4BP, RPL18A, ENSG00000232788, SNAP29, AGBL2,
NEK8, MKLN1, CCND2, LOC124900246, UQCRC1, LTO1, ABLIM3, HPRT1, MRPL20-AS1, B4GALT2, ATXN3, ADCY10, RNU6-759P, HLCS-AS1, FAM9B, AC010997.3, SMIM14, CPNE9, POLR2F-AS1, IKZF1, HDGF, LARP4, NUP93, UPP2, EEF1A1P25,
KNCN, POLD4, EIF3F, ATP2C1, ATRX, MTCO3P12, SPTLC3, NUCB2, RAB3IP-DT, LINC01968, ZNF19, GPR180, LYN, RPP38, SLC33A2, RMDN1, CCZ1, RPL13A, PRELP, TMTC3, LRP11, PEX14, POLR3H, CCM2, KCNK4-CATSPERZ,
DENND2D, SOWAHB, SP8, DAO, PIWIL2, AC093620.1, AL137060.3, RABEP1, ENSG00000227775, CEP120, ENSG00000228274, MBD4, AC013731.1, BACH2, DDX5, CCDC12, RNPEP, LINC00858, WDFY3, ALPK1, TMEM128, AC005520.5, SNAI1, NCAPG, CIDECP1,
SDC1, SCG2, DDHD2, HNRNPDL, ZSWIM2, ITFG1, THBS2, LINC01152, ACAD8, SLC49A3, AL109945.1, CSNK1G3, RNF4, SNORA84, SATB1, MARS2, GCSH, UBE2J2, APBA2, DNAJB2, THAP3P1, SMARCAD1, AKAP5, ST3GAL5, ENSG00000233396,
SLC39A14, HEY2-AS1, PLEKHA7, ZNF892, CFAP99, ABO, ENSG00000226212, PSMC3, SVOPL, MYL6, AC093726.1, SLCO3A1, TIMM10B, TTL, LOC105379327, SNORD58A, ROCK1, CASS4, PLAC9P1, IPO8P1, PRKAB2, ENSG00000277527, MIR4466, PCBD2, ENSG00000268107,
ENSG00000280778, LOC105374308, PSORS1C2, AC092720.1, NAIF1, AC008686.1, LSM14B, ONECUT1, FUOM, TEKTL1, ATP6AP1, CRTC3, CACNA2D1, GSTM4, ENSG00000224916, MAPRE3, ZSCAN23, POLRMT, TPH2, UBA3, ENSG00000220347, IGLV1-47, NAMPT-AS1, ENSG00000225779, MKRN2,
SULF1, COL14A1, CDK11A, RNU7-110P, MAP2K4, ST7-AS1, AC004257.1, KASH5, BOLL, DDAH2, H3-3B, ENSG00000271959, PRKCZ, ENSG00000228292, MIR4320, SUCO, AC117383.1, CDKN2B-AS1, TMEM263, VSIG10L, VRK2, AC007993.2, NUP107, ZGRF1, SCAND3-AS1,
ENSG00000267475, PIGO-AS1, C10orf88, CREB5, EGR1, ENSG00000197099, DUSP23, NTRK1, PCF11, SNAP23, TPPP3, SOX13, TIGD6, NDN, PPAN, AC055717.2, ENSG00000141979, SLC24A3, ZNF488, ZNF571, ABHD12, INSRR, TEKTIP1, ENSG00000231655, SLAIN2,
LINC02614, ENSG00000270299, HAS1, EXOSC2, ENSG00000228485, PRPS1, SOX21, MYH14, AL133553.1, EXOC6, SEMA7A, EDRF1, ENSG00000271086, KIT, AMHR2, RP9, ENSG00000283263, AC087623.2, ASRGL1, POMT1, BSN-DT, ENGASE, LINC00612, HSD52, ENSG00000244265,
CREB3L2-AS1, ENSG00000196605, RNU5A-8P, TRADD, ENSG00000257512, AF111167.1, ENSG00000184414, ENSG00000267852, ERICH3-AS1, ENSG00000203804, SRP14-DT, MINCR, CISD1, ZNF544, SEPTIN7P11, CNTRL, USP54, LPCAT4, CLYBL, AC097532.2, CHCHD4, SLC6A8, NIPAL4, NRN1L, ZNF674-AS1,
SARAF, VPS51, BCKDHB, ZNRF2, RBM34, PIK3R2, NXT2, KIAA0513, MATK, AC129492.2, FAM204A, SLC9A5, SMG5, CDK5RAP1, ADSS1, CFL1, KLC4, SETX, SET, ENSG00000251279, PNPLA7, ENSG00000234283, RUMY2, MTA1, SLC12A8,
CORO2A, ENSG00000254027, SLC1A5, USH1G, UNC45A, TNS3, AL133343.1, PIGL, LMTK1, IMPG1, LRSAM1, RPS7P3, TSPAN3, HOMER2, ENSG00000228322, HPCAL1, USP12, LENG1, AL358613.2, STRADB, SCYL1, ENSG00000064489, SPSB4, NAALAD2, GRIN2B,
ENSG00000236269, WASHC2C, MEIG1, ENSG00000250900, STOML1, ENSG00000262660, ENSG00000272931, ADD3-AS1, CFAP300, BPNT2, PLEC, GFUS, CERCAM, LINC02671, PLA2G12B, SEMA4A, ENSG00000254067, ABCD1, FAM43A, ENSG00000255339, TBC1D10A, DCAF12, GNG3, ICA1L, MARCHF6-DT,
MYCN, ENSG00000235501, BBIP1, AL513211.1, TRAPPC3, ESPN, ZNF225-AS1, MTMR9LP, ENSG00000269118, PAFAH1B3, MIR4525, PRRG4, ENSG00000235363, ENSG00000223398, ZEB2-AS1, LINC02955, MIS18BP1, SETD2, POLR1HASP, ADAP1, LINC00957, WDR86-AS1, TMEM97, HBG2, ADGRF3,
PLEKHA6, RASSF8-AS1, PLLP, ENSG00000243024, AL512625.2, LINC00896, TSLIG3B, MIR9-1, MIR3928, LOC105372430, PDSS2, DCAF7, NFX1, GPI, UBE3B, MIR4999, GLUD2, LOC124906209, KRT17, ZMAT5, ENSG00000259349, YTHDF2, POM121, ZNF295-AS1, GMPPA,
ENSG00000228201, ELAC1, ZSWIM6, PVALB, ZNF699, C5orf47, SLC27A5, ELK1, PPP1R3F, Z99572.1, EIF2S3, DKK2, RAB4B, SYNPR, ABCC9, ATP6V1C2, NR4A3, MZT2A, TEAD2, CLSTN3, SLCO6A1, F2R, APLP2, RFX2, FAM151B,
DHX8, AC093857.1, CRY2, IKBKE, TRMT5, LOC124905951, XIAP, ARSG, ENSG00000233246, ADPGK-AS1, GSPT2, HAPLN3, ENSG00000237978, HNRNPC, LINC02572, ZFP69B, ZNF407, ZNF28, CNKSR3, MYB, MCTS1, PRCC, LOC124900375, PTPN21, ELMO3,
PLK5, SIRAL2, SPOCK3, MED10, IRX4, C1S, KEL, CSPG4, DCAF5, DYNLT3, STX7, TCAIM, GAB3, ZNF681, NAT9, NUFIP2, LOC105370802, RUNDC1, PRKG1, MIR205HG, ZNF667, STXBP6, CEMIP, NR2F2, LOC124900291,
TRIM68, PRMT2, ENSG00000233509, ARHGEF17, ZNF629, PCSK6, ENSG00000266969, VPS4A, EMSY-DT, DENND6B, ZNF524, YWHAZ, SGPL1, BTNL8, ADNP2, HSPB8, NPC2, AC026191.1, RNA5S17, HNF1B, MMP23B, ENSG00000224786, NDUFB2, MYO15A, EML4,
OSCP1, ENSG00000276087, CRIM1-DT, RTRAF, TMEM79, C16orf95, CCDC106, UBE2S, MST1, TMEM147-AS1, MTBP, FCRLA, SNIP1, ZNF653, OR52E1, MYORG, SMARCD3, RIOX2, ZNF480, HLA-F, LINC01511, ENSG00000256717, SLC13A5, MT-ND3, BCRP8,
ENSG00000265293, TNFSF9, TNRC6C, ETNK1-DT, APRT, RSRC2, FXYD6, WNT5A-AS1, ENSG00000204422, PSMD2, RSPO2, SLC16A11, EVI5, TRNAU1AP, DUX4L18, ENSG00000280302, ATOH7, DNAJB14, SUMO2, CDK14, SNHG32, DEPDC1B, GSTCD, PCNA, COX14,
GTF2E1, PCK2, LOXL3, SBNO1-AS1, FAM186A, EOLA1, UFSP2, NLRP12, BHLHE40-AS1, PAICS, GLI1, ERC2, MDN1, LOC124905173, SAR1A, ENSG00000279781, AC005229.4, RPL21P112, MVD, BLOC1S2, INVS, PCDH19, BRPF3, PPP1R10, DDX47,
OSBPL9, COMMD10, THBS4, TARBP1, PHF8, EPB41, NPY1R, DAZAP2, FCHSD2, NXT1, LENG8-AS1, VPS18, SOAT1, PRB2, CTBP2, PLAU, AC107373.2, ENSG00000242387, RNA5SP34, LINC01433, ZDBF2, AC010654.1, ZFTA, EPB41L3, TENT5A,
COL9A2, RAB11FIP2, SPRED1, ENSG00000279539, TTYH2, MTHFD2, ENSG00000235159, PTAR1, ENSG00000196951, DISP2, ANK3, LRIG2, ENSG00000268230, AC211476.2, MAP7D3, C1QTNF5, DTD1, CCDC148, CAP1P2, ENSG00000279631, GLIS2-AS1, EXO1, RAC2, ZNF672, RXRG,
LINC02166, EPC1, LINC01398, RNU6-48P, AC005342.1, CTSF, C15orf61, ZPR1, ACTR6, MTFMT, HGSNAT, ENSG00000225446, ANAPC13, ENSG00000232455, ENSG00000255093, STYK1, ICMT, CKAP2-DT, LINC02872, RPL27A, ENSG00000272692, MRM1, ETV3, ENSG00000273851, MIX23,
H2BC15, FAM193B, ZFY, AL157813.1, EDEM1, RPS6, PPP1R13B, CLHC1, DNAJC5, ZNF730, SQLE-DT, SEC11C, ENSG00000240429, AC024884.2, NR6A1, PRRT1B, CARHSP1-DT, MIR34B, GHRHR, IFT80, ENSG00000277357, CAPG, CDCA7L, GBA2, MSX2,
ATL1, TACC2, GPX8, C8G, MSH2, RPS14, TXN2, PLEKHA8, AC004233.1, LOC107986453, MXD3, NEU1, EPOR, IRF4, FENDRR, TAOK1, GALNTL6, PIP4K2C, HS3ST2, GNPTG, ENSG00000264058, WASHC5, FBXL18, PRKCG, FAM89B,
GHITM, TLR3, FAM86C1P, ENSG00000283196, AC017100.1, FRRS1, KDM5B, MGAT4EP, CD81, WDR18, AMACR, AP1M1, HDLBP, OTUB1, ENSG00000205622, TRIP4, MRPS22, ST3GAL6, CCT6P3, LYRM4, TNFRSF14, JHY, EXOSC10, AL500522.1, GRM4,
GPR12, ENSG00000233511, PUM3, TRANK1, UIMC1, NR0B2, ETV4, RANBP9, ESF1, KCNA1, GBX1, RAB29, FAM174C, CAMLG, CNBP, PPIL6, ENSG00000272884, TPM2, RPL35AP, EEIG1, CARD9, MRPS15, TNS1, GRIN1, PMVK,
GTF2IP12, ATP13A2, UBE2H, MED22, ENSG00000254680, METRN, PCDHB2, C11orf87, PTTG1IP, MIR933, CELSR2, KLHDC4, GYG1, HDAC8, SMAD4, THAP8, TMED10, KRTAP10-12, DYM, EFCAB5, RBP4, CAB39L, TACC3, EML2, THOP1,
LGI3, RYK, MORC3, BRD3, POLR2C, ARMH2, MRPL1, PIM3, ITGA1, FAM174A, RETSAT, ZFPL1, DLG4, BNIP1, GABRB3, PLA2G7, C11orf91, C2CD2, SERPINB9, MACO1, DNAJC18, GSDMD, YBEY, AKAP7, POLR1B,
BARX1-DT, GPR173, RPL5, RMI1, DYNC2I1, TCTN2, PDIA3, C11orf21, ME2, VPS54, RTL9, SP140, LRRC37A5P, HMGA1, AL031710.2, NKX6-3, METTL1, SCP2, ENSG00000253480, MIR4674, CLN5, ENSG00000260282, ENSG00000231294, RPL7L1, ZNF805,
AC010205.1, AC135050.1, XPO6, RMST, OCLN, HIF3A, ADORA2A, CAMK1D, NOP16, TMEM100, SLC37A3, CEBPB-AS1, PCBP2, AL353732.1, ZBTB7B, PXK, EPHX2, LOC105371062, PECR, CBX6, LACTB2-AS1, LINC01409, RDH14, LINC01266, RNU6-411P,
TRAF3, TBX6, SLC9A7P1, DDX46, CIAO2B, TUSC3, TCEAL9, ABCA3, ILF2, AL139288.1, SCRN3, UBE2T, OSM, ABLIM1, CDKN3, CHLSN, PIK3CB, ENSG00000246560, XPA, AQP10, ENSG00000186854, RNA5SP55, BEST2, HSPA1B, ENSG00000267952,
ZNF283, EDA, STK10, PARD6B, ENSG00000263307, ENSG00000248050, EHBP1-AS1, CRY1, CRYBB2P1, PEX2, RNA5SP190, HJV, FAM86FP, AL137027.1, ORC6, SSR1, AP5B1, DACH1, TNFRSF13C, ENSG00000236677, WDR5B, OR2AT2P, AL512288.1, DRAP1, VWC2,
SEC61G, PDP1, CHD1, CLDN7, NGFR, TRIM27, C11orf58, MEF2C-AS2, MCF2, ENSG00000256825, TENM3, RNF157-AS1, CXCL1, TMEM59, SPATA1, FAM185A, ZW10, AL135905.1, SLC6A15, COX6B2, FRMD4A, LNCATV, PRKAG2, ENSG00000264920, CYP51A1,
WDFY1, ATPAF1, VMA12, YTHDF3, ENSG00000223473, SLC36A1, AC084864.1, TMTC4, METTL21A, CPA1, PANK4, XPOTP1, DMBX1, AL360012.1, TMEM121, ZCWPW1, MAK16, ENAH, COL5A2, MTCL2, KDM5D, FZD4, MPZ, DPEP3, SOBP,
PLAAT1, SOWAHD, HAUS2, EEIG2, MAFB, CAMSAP2, SPA17, ENSG00000258285, RASA1, SPAG7, AQP5, CALHM6, ITGA9-AS1, LINC01499, RNY4, CCSER1, ST3GAL4, ZNF513, MSRB1, OR5BA1P, CHD5, SIN3B, APPL1, LMNA, EIF2S1,
LIMD2, KCNJ13, PPP3CA-DT, ENSG00000249846, CEP192, RNU6-951P, ASH2L, PYCR1, ENSG00000237398, RNF181, SENP1, ESPL1, ZNF607, CCDC28B, THRB, ENSG00000251680, B4GALT6, PRRX1, ADGRL1, KCNIP2-AS1, TBCEL, SEMA3F-AS1, MRPS5, GPSM1, ENSG00000240790,
CTTNBP2NL, EFHC1, DICER1-AS1, CAPN10, SLC24A4, SPG11, QSER1, ENSG00000229947, GRIA3, TRIM16L, SPAST, AKAP2, SLC38A2-AS1, MAP3K7CL, FGF14, CCDC6, NUDT10, FAT4, ENSG00000251535, GRIPAP1, VWFP1, LRP6, HSD11B1-AS1, ENSG00000225806, PATZ1,
IL10RB, STX18-AS1, RASSF1, CETN2, TMPRSS13, INTS15, COQ8B, CUL9, C1orf56, RBBP9, KHSRP, FAM114A1, NAV1, TLL1, FMNL3, LINC02897, KCTD1, MT-TR, TMTC1, SUMO4, SDHAF4, TUBGCP4, DHRS7, SACK1E, AC011498.1,
RABGAP1, MT-CO1, SLC25A20, ADCY8, ALDH6A1, MPZL3, DLGAP2, ELOCP18, STXBP2, GOLPH3L, GMEB1, SPTB, ENSG00000257052, ENSG00000232756, RASL10B, MICALL1, CRTAP, TGM5, ZNF500, HCN1, ENSG00000232599, SEPHS2, AC128709.1, HEBP2, ENSG00000270705,
AC009336.2, SLC45A4, ITGB3BP, TMEM176B, RAB24, TEX10, GPR37L1, NKX3-2, DENND5B-AS1, ERICH6-AS1, DEDD, CFAP299, SNAP47, PIAS2, TXNDC5, TMEM126A, EZH2, TECPR1, RHOA, BARX1, UBE2E1, SNX18, AC003101.2, HBS1L, MMP17,
RNU4-49P, LITAF, SYT9-AS1, NUDT11, LINC03057, LYSET, GALE, EDN1, ARGLU1, LINC00642, SOCS5, SCCPDH, MAPK3, NSUN3, APOL3, ZNF841, AL158211.3, VPS39, DOCK6, C9orf163, CHDH, PIGS, SAMD11, ENSG00000237428, MECP2,
SNAPIN, ROGDI, CHAF1A, METTL16, PCYT2, DHRS4, ENSG00000226864, SCARNA13, CDK8, FAM187A, ATP9B, CDKL2, DCBLD2, CBFB, KRT71, AL691403.2, GCH1, EHBP1L1, AL513327.1, EOLA2, CATSPERG, PMS2CL, ENSG00000280148, BLM, ATP6V0E2,
NOC2L, HINT2, ADCK1, ARL6, LHFPL3, IQCE, PIM1, ZSCAN18, ENSG00000256248, DLC1, SLC25A26, ZNF35, PITRM1, NDUFC1, FHIP2A, ANKHD1-DT, ENSG00000253227, XNDC1N, MIR22HG, EHD4, IGLON5, MYO6, MRPS11, EFNA2, PCCB,
PQBP1, UGGT1, BCL7C, CDCA4P3, ATP2B3, KLHL27, CCNE1, THPO, ENSG00000230372, SSBP3, APOM, AL133551.1, CHODL, LINC01431, PTGES2, RNF166, IKBKG, WDR35, ELL, RAMAC, ENSG00000230427, TPGS1, DIP2C, RPL10P15, TOP6BL,
AL122125.1, RGS3, ZFP91, ASF1A, PURB, ENSG00000265342, TP53TG1, ENSG00000264860, AC005225.2, ADRA1D, ZNF277, SLC16A10, PUDP, HSD17B7P2, TRPC2, ATXN1L, WDR41, AL161772.1, TMEM184B, AGMAT, NONO, ABCA8, ENSG00000234026, ECHDC1, SMAD3,
ITSN2, TDRKH-AS1, SLC35B1, JUND, RPL37P14, ENSG00000273537, ARF3, ENSG00000240050, MUC1, LMCD1, HCN3, ENSG00000267938, AP004609.1, ENSG00000262481, RPSA, LINC02288, ENSG00000228158, CRISP1, HMGN1, AC116036.2, LCP2, BICRAL, ENSG00000228709, DNAJC7, DMWD,
ZNF253, ERP27, INTS6L-AS1, TKFC, EPSTI1, ZNF692, HAP1, MIR320A, DNAJC27-AS1, C2orf92, BTNL9, EREG, KCNG3, ANKRD31, IFITM3, PTPRU, RAB9A, IGLV1-51, USP34, DARS2, CERK, AC009061.1, ZFAND2A-DT, RBBP4, ENSG00000228835,
TFDP1, SUPT7L, DHODH, RNF114, ENSG00000273047, NOM1, POLE4, ENSG00000251661, SERINC5, PTGFRN, ENSG00000279346, ENSG00000229332, NPHP4, PRP4K, ADAMTS14, MRPL53, SYVN1, PRANCR, AKR1B1, FES, ANKMY1, FHIT, POLR2B, GUK1, ENSG00000234567,
BTF3L4, ENSG00000232727, AGPAT5, KLF16, BHLHE22, LRIF1, ENSG00000235997, AC008735.1, PTMA, ENSG00000250666, VAV1, MIR3154, ZNF700, ENSG00000249650, ZAR1L, SAMD4B, MAP4K3-DT, DIXDC1, IGLV3-15, GNPDA2, MTCL1, RNF5, CHCT1, CCR10, LIN54,
CCT5, FAM13B, RNA5SP532, TUBA1B, TNFRSF19, TMC8, IGFBP5, CFAP221, MME, ZHX1-C8orf76, G0S2, POLD1, SH3TC2, CIMAP1D, ALOX12, ENSG00000258503, SH3TC1, EPS8, ENSG00000280417, RNU5D-1, CLEC2B, RPGRIP1L, MPDZ, GEMIN2, AC138466.1,
MTERF1, CD53, PCDHGB4, SOX5, C19orf38, OGFR-AS1, LAMB2, CCNT2, PPAN-P2RY11, INKA2-AS1, NAA16, RPL15, Z94721.1, UBE3A, OGFR, RPP40, ENSG00000279075, ENSG00000258017, COA4, PIK3R3, WAS, AC003986.1, WASH3P, POGLUT2, AL138831.1,
MAP3K13, MROH8, LINC01336, LINC01623, CENPU, ENSG00000251550, KBTBD6, ISY1, SNX14, ENSG00000234426, CALM2, SZT2, ENSG00000243251, LOC100128093, KRT222, TCEA2, ZNF585B, AC078850.2, AL596094.1, IPO13, NR3C1, PGGT1B, PITPNM2, CCBE1, C4orf33,
ENSG00000214857, ENSG00000278400, SLC67A2, AC127002.2, MFSD1, COL21A1, FBXO21, MYDGF, MORN3, AC008406.3, CALU, PSMB6, RBM8A, FAM20B, SH3GL3, HOOK2, DLGAP4, FLVCR1, ENSG00000205464, RNU6-470P, ZC3H18, EIF2AK2, PRR5-ARHGAP8, C6orf120, TSHZ3,
LASP1, ZNF516-AS1, VPS41, ENSG00000259755, RAC1, EEF1G, DYNC2H1, PAK4, PIGZ, CEP164, DRD1, NECTIN4, SIN3A, HDAC3, SUPT4H1, UTP25, MINDY2-DT, ZNF77, ATG13, TUBGCP6, TULP1, LAP3, DNAAF1, ENSG00000262099, RPS19BP1,
MRPL33, DIPK1A, AC090970.2, GPNMB, FBXL8, COL8A2, JMJD6, ENSG00000243501, ENSG00000234233, LRIG3, ENSG00000231728, UBE2V1P4, BTBD17, ZNF18, HSD11B2, AC026495.1, TSPAN13, ENSG00000275387, RADX, MAFG, SFRP5, RIPK2, NRG1, ENSG00000272772, NAP1L1,
AC005342.2, ENSG00000269303, PRKAR2A, HAPLN4, TIMM22, HID1, LUZP1, Z99774.1, HDAC7, DNAJC9, ENSG00000255050, LOC124900193, SIPA1L1-AS1, ENSG00000268163, ZNF397, PAM16, DTWD1, CGB7, RBPJL, SLC13A3, CHRNA1, SNORD95, MCFD2, G6PD, LEO1,
H3C9P, PROM1, EVC, ZNF518A, RHCG, USP16, RPN2, SBK1, USP14, MIR4252, ZNF235, ENSG00000256966, ADGRL1-AS1, PCDHGA10, PKP2, AC138207.4, PET117, ENSG00000267375, CCDC90B, TMEM183A, BRCA2, GSX2, SUMF2, ENSG00000283635, GALR2,
RHBDD2, ADAM22, ERBB2, SNORD48, DHX38, CYB5A, EGLN2, ADD2, STAT3, FBXO10, IL3RA, AK2, ESCO2, LTN1, GSS, NSG1, RNF24, ENSG00000224647, MVK, HDDC3, ANKRD33, SLC38A1, ANO3, GNG8, ENOX2,
CCNT1, EFCAB12, PUS10, PRTFDC1, LPGAT1-AS1, TPD52L2, PGM5P3-AS1, AC084871.1, AC243829.1, SMARCC1, TAX1BP1, ENSG00000232947, ENSG00000177822, ZNF749, TOB1-AS1, NR3C2, MT-CYB, CFAP298, ZNF862, RALA, PTPN11, AL139022.2, LBX1-AS1, ZMYND10, FUNDC1,
QPCTL, PLXDC1, AC087521.1, SLC16A6, RBIS, MINDY2, AF129408.1, PEX11B, CNEP1R1, HSD17B1-AS1, RNA5SP383, PPP2R3B, ENSG00000279752, RALY, FLNC-AS1, HAGLR, ENSG00000226954, ENSG00000227486, LARP6, REX1BD, POLK, LINC00200, NEDD4, TTC12-DT, CBY1,
RAB11FIP5, XRCC5, RD3, ILK, AP003396.3, APOE, ENSG00000233871, ENSG00000279422, PPP6R3, PPP2CA, ERMAP, MIR6076, MIR5091, TAF6L, SCD, CDC42EP2, NEAT1, SDHAP1, SLC19A2, HBQ1, AC114803.1, ENSG00000256128, PNPLA4, KY, DCLRE1A,
ENSG00000279956, EXOG, LOC729732, ENSG00000280419, MOSPD3, DYRK1B, NPHP3, HGFAC, LOC102723324, AC009120.5, COCH, ANKDD1A, FGF2, ENSG00000283580, REV3L, CLSPN, EMC6, TBX18, AL139807.1, AC018690.1, KIF19, HSPA9, ETV6, RBM27-POU4F3, TWF1,
ZWINT, ANKRD10, CA9, RAB40C, MTMR9, NLGN4X, AC018653.1, FOCAD, STK32C, LRR1, NFIB-AS1, C18orf32, CRACR2A, LINC01471, PHC1, ENSG00000259685, GRB7, ZNF649-AS1, RASGRF1, ZNF569, SERTAD3, DHCR7-DT, GORAB, PNPO, ATP2A1-AS1,
PPP1R1B, LINC03100, USP3-AS1, LOC105369911, TM9SF3, ENSG00000224637, FAAP20, TIMM10, TMSB15B, SLC25A43, LOC102724323, STX1B, MED15, AC103952.1, LOC100422399, H2BC12, PPT2-EGFL8, MT-TN, ATAD2B, DPY19L3, RANBP3, C19orf47, HDAC6, LGALS3BP, FXN,
MIMS1, AP1G2, CHD6, SECISBP2, LOC105371240, MPP2, ENSG00000248503, PIANP, ARRB2, HEG1, GPHN, EMG1-1, AC006299.1, NUTM1, ENSG00000261202, SYTL2, ENSG00000206828, HSP90AA1, COMT, ENSG00000267827, AC007029.1, HMOX2, ENSG00000230337, TUBB8, ROR2,
ZNF721, PPM1H, SEZ6L, CAND1, UAP1L1, MAP1LC3A, NPHS2, SYCN, POLR1E, PPARG, SPRY2, PLPP5, GMFG, ATP6V1G1, AC022762.1, CAAP1, KATNAL1, AL353622.2, NRXN3, FRMD6, ENSG00000237021, AFF4, ADAMTS10, STK24, POP1,
IFT88, ZC3H8, THAP3, CFL1P1, ZFYVE1, GRIA4, EFNA5, SCN1B, LINC01366, SLC41A3, ENSG00000232445, JADE2, RAB17, NENFP3, SDHAP2, HMGCR, AC084809.1, TM7SF2, RPLP0, ADGRG6, LCA5L, LINC00856, RIMS2, OSTC, APOL1,
E2F4, METAP2, IBA57, FAM237A, HLA-E, TMSB4X, ICAM3, GPR108, ENSG00000244239, OBI1, ENSG00000270982, ENSG00000250068, AL356441.1, TBXA2R, PIP5K1B, RAB5C, RPN1, UNC119, HORMAD2-AS1, GLIS3, ACAT1, ENSG00000282501, CTU1, GPD1L, LOC105373888,
AC114956.3, AC006213.2, EWSAT1, FOSB, AC133550.3, SPATA41, ST8SIA4, ENSG00000234062, LOC124905176, ENSG00000261485, SNX10, CDR2, IL4, NFE2L1-DT, PEX5, FGF13-AS1, NUF2, ENSG00000248222, ENSG00000233268, CEP76, MIR124-1HG, CDS2, SPAG17, ATP6V1B1-AS1, ZNF284,
ZMAT2, ZNF22, ENDOG, KCNE5, RNF41, SNRK, AL023803.3, COL12A1, LINC01664, C6orf58, FANCI, ENSG00000277881, GPR160, THTPA, AC136475.4, FITM2, ANKRD13C-DT, PPEF1, LOC101927143, BLVRB, DAD1, GABRA3, AL137026.1, ELMOD1, NOTO,
AL392046.1, ISL2, ST6GALNAC6, MCMDC2, LAS1L, UQCC4, PPP1R3E, ENSG00000224727, MAPK10, ENSG00000251675, AGA, ITGA11, TYW5, CLEC11A, ENSG00000263370, MYL12A, PKDCC, CAPN5, COL11A2, LOC107985101, PPP2R5E, EPM2AIP1, BMS1P1, PTK7, TLX1NB,
AL358473.1, LOC124900247, SNORD100, SERPINE2, TRMT61B, AP001062.2, TIMM8B, RNF180, CISD2, AC034102.3, PABPC5, EVI5L, C6orf141, CD151, GSE1-AS1, TMIGD3, RAB40B, DUSP22, PANK2, UBE2Q2P13, TMEM38A, AL160411.1, ENSG00000214646, ENSG00000258457, XTBD1,
TMEM191C, PLAAT5, FMNL1-AS1, SNX33, PDPN, RNVU1-3, EPHA5-AS1, AC074044.1, VTI1B, ECD, MARCHF2, SEC24B, HOOK1, CHRNA4, AC063976.1, NDUFS3, TIAL1, SAMMSON, PHB2, CCDC22, SNRPB2, RNA5SP75, HAS3, CD2BP2, ENSG00000236208,
MISO1, ZNF687, NUP88, NSL1, ATP8B1, ENSG00000255992, SRSF9, TMEM78, RAB17-DT, Z95114.4, RGS12, RPL13AP17, EIF5B, TBX3, NT5DC4, ZER1, FGD5-AS1, LOC105372738, HJURP, ENSG00000272146, RPF1, SNORD42B, ATIC, LOC124900320, ENSG00000249673,
MAFTRR, ENSG00000188185, CCNB2, ZNF215, PROX1-AS1, VPS26B, NOC4L, LDB1, SP140L, TSN, PYROXD2, ZMIZ1, PTOV1, ENSG00000279809, PRRT4, B4GALNT1, HAPSTR1, STARD3NL, ADIPOQ, AATF, SLC25A5-AS1, FAM181B, ENSG00000251513, UTP14A, PSPH,
FIRRM, ZSCAN25, PICK1, ATP5MC3, RPP38-DT, ZBED8, E2F3, AC123912.1, ENSG00000226856, ENSG00000235010, HNMT, SPMIP4, PHF14, ZNF300P1, ZNF610, ARHGEF39, ENSG00000268266, DUSP8, ADK, ZNF726, CLPTM1L, CXCL12, STEAP2-AS1, PPIL3, GK5,
ITGB5, DUSP10, OTULIN-DT, NDUFV2-AS1, AF106564.1, ENSG00000250159, PDPR2P, MTA3, NAPA, IFT70B, AL158847.1, ENSG00000259788, TUBA3FP, ZNF398, MSI1, CIBAR1, CCDC3, RNU6ATAC42P, TIPE1, WTIP, IL7R, SH3GLB1, ATP6V0CP3, E4F1, GTPBP3,
IGFBP3, CBR3-AS1, MAP2K3, ENSG00000220804, RESP18, KHDC1, NLRP2, ENSG00000258507, MIR659, LSM5, NKAPD1, BMPER, NPLOC4, RUFY2, HIVEP2, TBC1D8-AS1, RAB19, SLC28A2-AS1, SLC2A14, YAF2, LRRC15, SUZ12, H6PD, NCAM1, ELOA,
CALHM2, STARD13, C19orf84, MCM4, EYA2, ENSG00000228903, AC244453.2, AL662889.1, KIRREL2, SIRT7, SMASR, FOSL1, SUPT16H, SNORA80B, CHRNA5, HRC, ENSG00000262539, CASP7, JAK3, LINC01448, ITGA5, CECR2, GUCD1, LINC02289, VPS33B,
BSN, GDAP1, NUAK1, IMP4, ENSG00000237753, CLIP4, DNMT1, GNA15, ENSG00000279450, MMP11, MTPAP, CNOT2, AC026202.2, SMC6, PRSS23, PRR14L, MIR6070, AP001626.1, FAM222A-AS1, AC025162.1, DENND6A-DT, ENSG00000253133, ESS2, PRSS48, AC120498.9,
PTPRM, ENSG00000223509, MRPS34, ENSG00000279266, NFATC3, ZFP28-DT, RXYLT1, NAP1L4, CD101-AS1, RPAP2, ARHGAP42, MAP4K3, FUT8, ENSG00000156273, HACD4, MIR1293, ARHGEF10, EBLN3P, PRDX5, WDR6, EVA1A, LOC100420386, PPP1CA, ZFP30, CACFD1,
MIRLET7A1HG, CSAG1, SMC1A, CLOCK, PTPRC, AC008734.2, AC127496.5, MYO9B, NEK11, AC009336.1, C11orf24, CLN6, AFG2B, DIP2B, SLC5A2, MIR3613, KRR1, CLDN14, DUSP15, AC087752.3, PRIMA1, NFKB2, SNX5, TMEM223, ZSCAN1,
TOX-DT, GRAMD1B, ENSG00000278901, TMEM178A, AL163953.1, GORASP1, ZNF613, TXNDC15, ALOX15, NAGPA, MAU2, WHR1, TCTN3, PPP6R2, DNAH14, RPTOR, ARHGAP9, UGDH, ABCG2, CCDC66, RRS1, AC098850.2, PARP16, NFE2, CHD2,
LRAT, ZNF250, ENSG00000196301, ENSG00000266256, ADCY9, ENSG00000180071, KPNB1, CADM3, AC135050.4, KIFAP3, NR2C2, CD19, EPHB2
